hsa-miR-196a
Homo sapiens, miRecords validated targets

Validated targets (9):
- HOXB8 (homeobox B8): PMID 15105502, 17150553
- IKBKB (inhibitor of nuclear factor kappa B kinase subunit beta): PMID 18408758
- HOXA7 (homeobox A7): PMID 15105502
- ANXA1 (annexin A1): PMID 18663355
- SPRR2C (small proline rich protein 2C (pseudogene)): PMID 19342367
- HOXC8 (homeobox C8): PMID 15105502, 19063684
- S100A9 (S100 calcium binding protein A9): PMID 19342367
- KRT5 (keratin 5): PMID 19342367
- HOXD8 (homeobox D8): PMID 15105502
